Gene list: BMP signaling pathway (GO:0030509)
Species: Drosophila melanogaster
Database: FlyEnrichr library GO Biological Process 2018
Set type: genes annotated to a Gene Ontology biological process

Genes (12):
CalpA, Dad, dpp, gbb, hiw, Mad, mav, Med, sax, scw, sog, tkv
